# positive regulation of DNA metabolic process

Organism: Xenopus tropicalis
Source: Gene Ontology annotations
Aspect: biological process
Evidence codes: IEA electronic annotation

Any process that activates or increases the frequency, rate or extent of the chemical reactions and pathways involving DNA.

Genes annotated directly (1):
- ino80 (INO80 complex ATPase subunit): acts upstream of or within, IEA

Further genes annotated to more specific terms (34):
eya2 slx4 rnf126 atm tp53bp1 fam168a slf1 babam2 ereg wdr48 eya3 eya4 LOC100497907 rnf8 dbf4 foxm1 prmt1 hmces ctc1 dbf4b eya1 skp2 uimc1 LOC101732237 ercc2
abraxas1 baz1a fancb babam1 brcc3 hdgfl2 ssbp1 actl6a rnf168

Identifier: GO:0051054
Synonyms: positive regulation of DNA metabolism; up regulation of DNA metabolic process; up-regulation of DNA metabolic process; upregulation of DNA metabolic process
Parent terms: is a positive regulation of macromolecule metabolic process; is a regulation of DNA metabolic process
Regulates: positively regulates DNA metabolic process
Child terms with annotated genes: positive regulation of telomere maintenance (2); positive regulation of DNA repair (23); positive regulation of DNA replication (6); positive regulation of DNA recombination (11); positive regulation of mitochondrial DNA metabolic process (1)
